Organism: Homo sapiens
Source: miEAA, NPInter mature

microRNAs (40):
hsa-miR-29b-1-5p, hsa-miR-548b-3p, hsa-miR-27a-3p, hsa-miR-548a-5p, hsa-miR-381-3p, hsa-miR-559, hsa-miR-655-3p, hsa-miR-941, hsa-miR-520d-3p, hsa-miR-889-3p, hsa-miR-548w, hsa-miR-511-5p, hsa-miR-602, hsa-miR-548i, hsa-miR-548h-5p, hsa-miR-583, hsa-miR-1252-5p, hsa-miR-548d-3p, hsa-miR-377-3p, hsa-miR-4315, hsa-miR-499a-3p, hsa-miR-139-3p, hsa-miR-525-3p, hsa-miR-653-5p, hsa-miR-548c-3p,
hsa-miR-524-3p, hsa-miR-141-3p, hsa-miR-18a-3p, hsa-miR-3121-3p, hsa-miR-3173-3p, hsa-miR-374c-5p, hsa-miR-1178-3p, hsa-miR-548j-5p, hsa-miR-7-1-3p, hsa-miR-300, hsa-miR-1287-5p, hsa-miR-27b-3p, hsa-miR-939-5p, hsa-miR-483-3p, hsa-miR-151a-3p

microRNA set: PTPRS
